Estradiol 17 beta-dehydrogenase (17-beta-HSD)
Therapeutic Target Database, literature-reported target



Drugs by highest clinical status
Terminated: BAY-50-9062 (inhibitor)
